CPEB1 (cytoplasmic polyadenylation element binding protein 1)
Homo sapiens, ChEA3 tissue library, upper GI

Content: genes co-expressed with the factor in samples of this tissue

Co-expressed genes (300):
GBP1P1, GABBR2, FGF8, PPM1N, MSR1, SDC3, SLC60A2P1, MYOG, BICC1, LCMT2, PCDHB1, PCNX2, TTC39C, SHOX, RP11-628J14.1, PARD6B, RIT1, APOOL, SCYL3, GCNT4, SCIN, MIXL1, SYT14, TPH1, SLC3A1,
DCD, RIC8B, NTNG1, SPATA17, MAFF, PLD5, BTBD9, NMD3, RP11-93O17.2, SPATA4, CNKSR2, AC006509.7, TIMM50, ZBTB20, PCDHGA10, SIX3, RP11-354K4.1, CDIN1, WDR43, CAMK2B, ME2, SLC2A4, SLC30A7, PRRG3, KAT7,
TRIM41, SEZ6, ZNHIT1, GTF2IP13, ADAM17, SRGAP1, WIPF3, OSBPL6, MIA2, FADS3, CARD8, ZNF268, DPP6, RP11-484L7.1, NR6A1, SLC13A5, PLEKHA3, ARHGEF26, BCDIN3D, RP11-113I24.1, ZNF26, ZNF70, CTD-2062F14.2, PLCE1, FGF12,
RP11-617J18.1, NPM1P40, PDGFA, ZNF280B, PPARA, SLX4IP, GJD2, MIX23, TRABD2A, SINHCAFP3, DCUN1D3, FAM107A, HEPACAM, UBTFL9, CHST5, GRIN2A, RP4-569D19.5, AC109486.1, RP11-229P13.2, TTC19, RP11-179A10.2, GPM6A, GIGYF1, ZNF397, RPGRIP1,
SRSF6, MTHFD2P1, RP11-290O12.1, CD47, TNRC6B, BMPR1B, RP11-694O4.1, KCNJ3, CACNA1A, OR9Q1, AC008810.1, AL135745.1, ARID3A, CNNM2, UBE2W, ZNF426, GPR85, RNASEH2B, CCNI2, RP11-325O24.5, CADPS, SENP2, TMEM106B, USP8, RDH11,
SULT1A1, RP5-994D16.11, HMGN1P14, PRCP, HNRNPA1P54, ANK3, RGS12, RP5-928E24.4, HS3ST1, AVL9, NABP1, KLHL34, USF1, RP11-331N16.1, LMOD3, CTD-2299E8.1, BTN3A2, PTEN, GSTM3, SENP5, CHMP3, BTBD7P1, ZNF100, FOXP1, DPPA4,
PPM1K, RP11-38O23.4, RP11-217O12.1, TFDP2, UBXN6, RIC3, WNT3, RNF152, MACC1, COX7B, DSEL, IL5RA, KLLN, EYA1, MLLT3, RPS14P4, ADH6, RPSAP48, IREB2, AC004057.1, TULP4, GDPGP1, AC000367.1, CDH6, TTC39B,
B3GAT2, MMAB, EEF1A1P31, AC008914.1, ATAD3C, RAD52, ZNF302, UGT2B11, ANKRD1, BZW1, RP11-24B13.2, SOX11, SLITRK2, HSPA4, PGBD4, MIMS1, CHST12, RP11-480O10.2, ZNF7, PRRT2, LRTM1, SLC24A2, SOCS2, ZNF414, RP11-101P17.14,
DNAJB5P1, PLA2G4C, CRB1, BAP1, ZNF688, YIPF4, L2HGDH, COL8A1, NEUROD2, PSMB9, SRGAP2B, PLA2R1, ATP5F1A, FBXL18, CTC-340A15.1, RP11-154D6.2, NCALD, ZNF83, CNOT7, EFR3B, PTGIR, AC009474.2, PDK1, MINAR2, ASB8,
HS3ST3B1, ESRRB, RAD54L2, FBXO33, REX1BD, RP11-334E6.2, INPP5F, BROX, HTATSF1P1, MAEA, SSH1, AL355480.3, FGF23, NKX3-1, CNTLN, KANK1, APOBEC3D, RBM22P2, CPB1, MAST4, LLNLF-187D8.1, ZNF527, SLITRK4, UBE2D4, TMTC3,
TOX4, PIAS2, Z97634.3, RP13-93L13.2, GMFB, RPS6P7, ERCC4, ZSWIM1, MTO1, NOG, SPG7, ZNF121, CA14, ORC6, GTF2H5, RPS3AP46, USP28, RAD51C, MRPS23, PCDHA5, ARID5B, ITGAX, SENP7, IRF2BPL, KIAA1210,
MED19, H4C15, CYCSP35, DBN1, MTND1P23, RASA4, LRRC37A, RGS16, NUDT6, AC243945.1, TTC28, AC073476.1, SAG, RPS26P8, EMX2, LMO3, SCAND2P, NAALADL2, RILPL1, MSX1, TTPAL, LYPD4, TMEM144, RPS26P2, SLC25A48
